Set: epithelial cell fate commitment
Species: Homo sapiens
Database: Harmonizome dataset GO Biological Process Annotations
Description: The process in which the developmental fate of a cell becomes restricted such that it will develop into an epithelial cell. (Gene Ontology, GO_0072148)
Link: http://amigo.geneontology.org/amigo/term/GO:0072148
Set type: biological process
Association: gene-biological process associations from curated gene annotations
Measurement: association by literature curation

Genes (10):
JAG2, RARA, ACVR1, ARX, GATA4, FGFR3, NKX2-2, NEUROD1, RBPJ, NOTCH1
